pancreatic adenosquamous carcinoma
Homo sapiens, Rat Genome Database disease ontology annotations

A pancreatic ductal carcinoma that derives from squamous cells and gland-like cells.

Identifier: DOID:5637
Synonyms: adenosquamous carcinoma of pancreas; adenosquamous carcinoma of the pancreas
Parent terms: is a pancreatic ductal adenocarcinoma; is a adenosquamous carcinoma
Evidence codes: IMP mutant phenotype

Genes annotated directly (1):
- TGFB2 (transforming growth factor beta 2): ameliorates, IMP PMID:21366804
